# dilated cardiomyopathy 1W

Organism: Homo sapiens
Source: Rat Genome Database disease ontology annotations
Evidence codes: EXP inferred from experiment; IAGP association of genotype and phenotype

A dilated cardiomyopathy that has material basis in mutation in the VCL gene on chromosome 10q22.2.

Genes annotated directly (1):
- VCL (vinculin): EXP from CTD; IAGP from ClinVar; IAGP from OMIM; 15 more

Identifier: DOID:0110446
Synonyms: CMD1W
Parent terms: is a monogenic disease; is a dilated cardiomyopathy
